BRINP1 (Homo sapiens): relations recorded in curated interaction databases

BRINP1 interacts with ADAMTS7 (BioGRID) [PMID 33961781]; ANAPC15 (IntAct/BioGRID) [PMID 26496610]; BMP8A (BioGRID) [PMID 33961781]; CAMKK1 (IntAct/BioGRID) [PMID 26496610]; CCND1 (IntAct/BioGRID) [PMID 21988832]; COP1 (BioGRID) [PMID 37689310]; CPSF7 (IntAct/BioGRID) [PMID 26496610]; DCAF7 (BioGRID) [PMID 37689310]; DOT1L (IntAct/BioGRID) [PMID 26496610]; HDAC1 (BioGRID) [PMID 21030595]; HDAC3 (BioGRID) [PMID 21030595]; HLA-F (BioGRID) [PMID 33961781]; HNRNPA1 (IntAct/BioGRID) [PMID 22446626]; HNRNPC (BioGRID) [PMID 22446626]; HSP90B1 (IntAct/BioGRID) [PMID 26496610]; HSPA5 (BioGRID) [PMID 33961781]; IQSEC1 (BioGRID) [PMID 33961781]; MDM2 (BioGRID) [PMID 24583282]; METRN (BioGRID) [PMID 33961781]; MSH6 (IntAct/BioGRID) [PMID 26496610]; ORC2 (IntAct/BioGRID) [PMID 26496610]; PARD6G (BioGRID) [PMID 14676191]; PBXIP1 (BioGRID) [PMID 26186194]; POLR2A (IntAct/BioGRID) [PMID 22446626]; PTPA (IntAct/BioGRID) [PMID 26496610].
BRINP1 interacts with RABEPK (HPRD) [PMID 12442002]; RAC1 (IntAct/BioGRID) [PMID 21988832]; RNASEH2B (IntAct/BioGRID) [PMID 26496610]; SIRT1 (IntAct/BioGRID) [PMID 18235501, 18235502, 21030595, 22446626, 23382074, 26113041]; SUV39H1 (BioGRID) [PMID 19218236]; TP53 (BioGRID) [PMID 25732823]; TRRAP (IntAct/BioGRID) [PMID 26496610]; TTC13 (BioGRID) [PMID 33961781]; ZNF326 (IntAct/BioGRID) [PMID 22446626].